transcription elongation by RNA polymerase II
Saccharomyces cerevisiae S288C, Gene Ontology annotations

The extension of an RNA molecule after transcription pausing and promoter clearance at an RNA polymerase II promoter by the addition of ribonucleotides catalyzed by RNA polymerase II.

Identifier: GO:0006368
Synonyms: RNA elongation from Pol II promoter; transcription elongation by RNA polymerase II promoter; transcription elongation from RNA polymerase II promoter
Parent terms: is a DNA-templated transcription elongation; part of transcription by RNA polymerase II
Child terms with annotated genes: maintenance of transcriptional fidelity during transcription elongation by RNA polymerase II (2); transcription elongation-coupled chromatin remodeling (5)
Aspect: biological process
Evidence codes: IBA biological aspect of ancestor; IDA direct assay; IEA electronic annotation; IGI genetic interaction; IMP mutant phenotype; IPI physical interaction; NAS non-traceable author statement

Genes annotated directly (74):
- ARP7 (Arp7p): involved in, IDA PMID:17081996
- ARP9 (Arp9p): involved in, IDA PMID:17081996
- BUR2 (Bur2p): involved in, IDA PMID:10982824; IMP PMID:10982824
- CCR4 (CCR4-NOT core exoribonuclease subunit CCR4): involved in, IGI with RPO21 PMID:11404327; IGI with DST1 PMID:11404327; IGI with SPT5 PMID:11404327; IGI with RPB2 PMID:11404327; 1 more
- CDC36 (CCR4-NOT core subunit CDC36): involved in, IMP PMID:11404327
- CDC39 (CCR4-NOT core subunit CDC39): involved in, IGI with SPT5 PMID:11404327; IMP PMID:11404327
- CDC73 (Cdc73p): involved in, IGI with SPT4 PMID:11927560; IGI with SPT5 PMID:11927560; NAS PMID:12876294; IEA
- CHD1 (chromatin-remodeling ATPase CHD1): involved in, IGI with SPT5 PMID:12682017; IPI with RTF1 PMID:12682017; IPI with SPT5 PMID:12682017; IPI with POB3 PMID:12682017
- CTR9 (Ctr9p): involved in, IGI with SPT16 PMID:11927560; IGI with SPT4 PMID:11927560; IGI with SPT5 PMID:11927560; NAS PMID:12876294; 1 more
- DST1 (transcription elongation factor DST1): involved in, IDA PMID:7002153; IDA PMID:7020755; IDA PMID:8288647; IMP PMID:8288647; 3 more
- EAF3 (Eaf3p): involved in, IGI with SPT5 PMID:19948887
- ELA1 (elongin A): involved in, IEA
- ELF1 (Elf1p): involved in, IGI with PAF1 PMID:16260625; IGI with RPO21 PMID:16260625; IGI with DST1 PMID:16260625; IGI with RTF1 PMID:16260625; 10 more
- HIR1 (Hir1p): involved in, IGI with SPT2 PMID:16449659
- HIR3 (Hir3p): involved in, IGI with SPT2 PMID:16449659
- HPC2 (Hpc2p): involved in, IGI with SPT2 PMID:16449659
- HPR1 (Hpr1p): involved in, IMP PMID:12093753; NAS PMID:12093753; IMP PMID:17960421
- HTL1 (Htl1p): involved in, IDA PMID:17081996
- HTZ1 (histone H2AZ): involved in, IMP PMID:21357739
- LDB7 (Ldb7p): involved in, IDA PMID:17081996
- LEO1 (Paf1-complex subunit LEO1): involved in, IGI with SPT4 PMID:11927560; IGI with SPT5 PMID:11927560; NAS PMID:12876294; IEA; 1 more
- MCM5 (MCM DNA helicase complex subunit MCM5): involved in, IDA PMID:19318354
- MFT1 (Mft1p): involved in, IMP PMID:12093753; NAS PMID:12093753
- NOT5 (CCR4-NOT core subunit NOT5): involved in, IMP PMID:11404327
- NPL6 (Npl6p): involved in, IDA PMID:17081996
- PAF1 (Paf1p): involved in, IGI with DST1 PMID:11927560; IGI with SPT16 PMID:11927560; IGI with SPT4 PMID:11927560; IGI with SPT5 PMID:11927560; 3 more
- POP2 (CCR4-NOT core DEDD family RNase subunit POP2): involved in, IMP PMID:11404327
- RCO1 (Rco1p): involved in, IGI with SPT5 PMID:19948887
- RPB10 (DNA-directed RNA polymerase core subunit RPB10): involved in, IDA PMID:17290000
- RPB11 (DNA-directed RNA polymerase II core subunit RPB11): involved in, IDA PMID:17290000
- RPB2 (DNA-directed RNA polymerase II core subunit RPB2): involved in, IDA PMID:17290000
- RPB3 (DNA-directed RNA polymerase II core subunit RPB3): involved in, IDA PMID:17290000
- RPB4 (DNA-directed RNA polymerase II subunit RPB4): involved in, IDA PMID:17290000
- RPB5 (DNA-directed RNA polymerase core subunit RPB5): involved in, IDA PMID:17290000
- RPB7 (DNA-directed RNA polymerase II subunit RPB7): involved in, IDA PMID:17290000
- RPB8 (DNA-directed RNA polymerase core subunit RPB8): involved in, IDA PMID:17290000
- RPB9 (DNA-directed RNA polymerase II core subunit RPB9): involved in, IDA PMID:17290000
- RPC10 (DNA-directed RNA polymerase core subunit RPC10): involved in, IDA PMID:17290000
- RPD3 (histone deacetylase RPD3): involved in, IGI with SPT5 PMID:19948887
- RPO21 (DNA-directed RNA polymerase II core subunit RPO21): involved in, IDA PMID:17290000; IEA
- RPO26 (DNA-directed RNA polymerase core subunit RPO26): involved in, IDA PMID:17290000
- RSC1 (RSC subunit protein RSC1): involved in, IDA PMID:17081996; IEA
- RSC2 (Rsc2p): involved in, IDA PMID:17081996; IEA
- RSC3 (Rsc3p): involved in, IDA PMID:17081996
- RSC30 (Rsc30p): involved in, IDA PMID:17081996
- RSC4 (Rsc4p): involved in, IDA PMID:17081996
- RSC58 (Rsc58p): involved in, IDA PMID:17081996
- RSC8 (Rsc8p): involved in, IDA PMID:17081996
- RSC9 (Rsc9p): involved in, IDA PMID:17081996
- RTF1 (RNA polymerase-associated protein): involved in, IGI with SPT4 PMID:11927560; IGI with SPT5 PMID:11927560; IMP PMID:11927560; NAS PMID:12876294
- RTT102 (Rtt102p): involved in, IDA PMID:17081996
- RTT106 (Rtt106p): involved in, IGI with PAF1 PMID:18708354; IGI with SPT2 PMID:18708354; IGI with CTK1 PMID:18708354; IGI with ELF1 PMID:18708354; 7 more
- SFH1 (Sfh1p): involved in, IDA PMID:17081996
- SGV1 (cyclin-dependent serine/threonine protein kinase SGV1): involved in, IDA PMID:10982824; IMP PMID:10982824; IBA
- SKN7 (kinase-regulated stress-responsive transcription factor SKN7): involved in, IDA PMID:11854400; IDA PMID:9118942; IMP PMID:9118942
- SPT4 (transcription elongation factor SPT4): involved in, IDA PMID:26945063; IBA; IEA
- SPT5 (transcription elongation factor SPT5): involved in, IDA PMID:26945063; IBA
- SPT6 (chromatin-remodeling histone chaperone SPT6): involved in, IBA
- SSU72 (RNA polymerase II subunit A C-terminal domain phosphatase): involved in, IGI with RPO21 PMID:17101794; IGI with SPT4 PMID:17101794; IGI with RPB2 PMID:17101794; IMP PMID:17101794
- STB5 (Stb5p): involved in, IDA PMID:11943786
- STH1 (RSC chromatin remodeling complex ATPase subunit STH1): involved in, IDA PMID:17081996
- SUB2 (ATP-dependent RNA helicase SUB2): involved in, NAS PMID:12093753; IMP PMID:17960421
- SUS1 (Sus1p): involved in, IMP PMID:18667528; IEA
- TEA1 (Tea1p): involved in, IDA PMID:8524314
- TEX1 (Tex1p): involved in, NAS PMID:12093753
- TFG1 (transcription factor IIF subunit TFG1): involved in, IDA PMID:18362165; IMP PMID:18362165
- TFG2 (transcription factor IIF subunit TFG2): involved in, IDA PMID:18362165
- THO1 (Tho1p): involved in, IGI with HPR1 PMID:9707445
- THO2 (Tho2p): involved in, IMP PMID:12093753; NAS PMID:12093753; IMP PMID:17960421
- THP1 (Thp1p): involved in, IMP PMID:11139493; IBA
- THP2 (Thp2p): involved in, IMP PMID:12093753; NAS PMID:12093753; IEA
- TOP1 (DNA topoisomerase 1): involved in, IMP PMID:2840207
- TYE7 (Tye7p): involved in, IDA PMID:10606743
- YRA1 (RNA-binding protein YRA1): involved in, NAS PMID:12093753

Complexes and other annotated entities (4):
- DNA-directed RNA polymerase II complex: involved in, IDA PMID:17290000
- SPT4-SPT5 transcription elongation factor complex: involved in, IDA PMID:26945063
- PAF1 complex: involved in, NAS PMID:12876294
- TREX complex: involved in, NAS PMID:12093753

Further genes annotated to more specific terms (3):
- HIR2 (Hir2p)
- SPT16 (chromatin-remodeling protein SPT16)
- SPT2 (Spt2p)
